# decreased rate of histone H3 acetylation during vegetative growth

Organism: Schizosaccharomyces pombe
Source: PomBase single-locus phenotype annotations

A cellular process phenotype observed in the vegetative growth phase of the life cycle in which the rate, or speed, of histone H3 acetylation is lower extent than normal.

Genes whose perturbation gives this phenotype (2):
- gcn5 (SAGA complex histone acetyltransferase catalytic subunit Gcn5): gcn5deltabromodomain (partial_amino_acid_deletion, Not assayed or wild type, Enzyme assay data) PMID:26401015
- sgf29 (SAGA complex subunit Sgf29): sgf29deltaTudor (partial_amino_acid_deletion, Not assayed or wild type, Enzyme assay data) PMID:26401015

Identifier: FYPO:0006449
Synonyms: reduced rate of histone H3 acetylation during vegetative growth
Parent terms: is a abnormal histone H3 acetylation during vegetative growth
